# doxorubicin transport

Organism: Mus musculus
Source: Gene Ontology annotations
Aspect: biological process
Evidence codes: IEA electronic annotation; ISO sequence orthology

The directed movement of a doxorubicin into, out of or within a cell, or between cells, by means of some agent such as a transporter or pore.

Genes annotated directly (1):
- Ralbp1 (ralA binding protein 1): involved in, IEA; ISO

Identifier: GO:1900753
Synonyms: (1S,3S)-3,5,12-trihydroxy-3-(hydroxyacetyl)-10-methoxy-6,11-dioxo-1,2,3,4,6,11-hexahydrotetracen-1-yl 3-amino-2,3,6-trideoxy-alpha-L-lyxo-hexopyranoside transport
Parent terms: is a organic hydroxy compound transport; is a nitrogen compound transport; is a glycoside transport
